Organism: Danio rerio
Source: FishEnrichr library GO Biological Process 2018
Set type: genes annotated to a Gene Ontology biological process

Genes (9):
- bbs2 (Bardet-Biedl syndrome 2)
- bbs4 (Bardet-Biedl syndrome 4)
- bbs5 (Bardet-Biedl syndrome 5)
- bbs7 (Bardet-Biedl syndrome 7)
- kcnj13 (potassium inwardly rectifying channel subfamily J member 13)
- mkks (MKKS centrosomal shuttling protein)
- mlpha (melanophilin a)
- smtlb (somatolactin beta)
- ttc8 (tetratricopeptide repeat domain 8)

Gene set: establishment of pigment granule localization (GO:0051905)
